Gene list: TG(20:4(5Z,8Z,11Z,14Z)/20:5(5Z,8Z,11Z,14Z,17Z)/20:5(5Z,8Z,11Z,14Z,17Z))
Species: Homo sapiens
Database: Harmonizome dataset HMDB Metabolites of Enzymes
Link: http://www.hmdb.ca/metabolites/HMDB54305
Set type: metabolite
Association: protein-metabolite associations by manual literature curation
Measurement: association by literature curation

Genes (34):
DGAT1, LIPF, CES1, LIPE, MOGAT3, CPT1A, CEL, APOE, MOGAT1, DGAT2, PNLIPRP1, LIPC, APOB, PLB1, CETP, APOC3, SLC27A1, MGLL, LIPA, PNLIP, MTTP, CPT2, MOGAT2, APOA4, PNLIPRP2,
CD36, P4HB, LPL, CPT1B, PNPLA4, PNPLA3, APOA1, APOA5, LIPG
